phosphoglycerate transmembrane transport
Arabidopsis thaliana, Gene Ontology annotations

The process in which phosphoglycerate is transported across a lipid bilayer, from one side of a membrane to the other.

Identifier: GO:0015713
Parent terms: is a aldonate transmembrane transport
Aspect: biological process
Evidence codes: IDA direct assay; IEA electronic annotation

Genes annotated directly (7):
- PPT2 (phosphoenolpyruvate (pep)/phosphate translocator 2): involved in, IDA PMID:14617097
- CUE1 (Glucose-6-phosphate/phosphate translocator-like protein): involved in, IDA PMID:14617097
- GPT2 (glucose-6-phosphate/phosphate translocator 2): involved in, IDA PMID:15722468
- APE2 (Glucose-6-phosphate/phosphate translocator-like protein): involved in, IDA PMID:12472685
- GPT1 (glucose 6-phosphate/phosphate translocator 1): involved in, IDA PMID:15722468
- AT5G17630 (Nucleotide/sugar transporter family protein): involved in, IDA PMID:11842155
- AT4G03950 (Nucleotide/sugar transporter family protein): involved in, IEA
